# Primary somatosensory area, lower limb

Organism: Mus musculus
Source: Enrichr library Allen Brain Atlas
Set type: genes expressed above or below the brain average in a brain structure
Resource: http://www.brain-map.org/

Up-regulated or higher (301):
Gipc1, Vps13c, Ltk, Aicda, Vps50, Dut, Fpgt, ZNF471, C11ORF57, Tapt1, Psmb10, Sfmbt2, Tsga10ip, Slc10a1, Rgmb, Arl16, CXORF56, Tsga10, Tmem14a, Clps, Sdhaf3, KIAA1107, Poli, Ankrd42, Dusp6,
Mpz, Pcdha6, Adam33, C11ORF68, C12ORF45, Chmp7, Tbc1d16, Stap1, Dusp3, Pomgnt1, Tgm4, Pdzrn3, Pak5, Hoxa6, Nanos1, Epor, Myl2, Gadd45b, Crebbp, Omd, Trim54, Tnfrsf8, Ccdc18, Myom3, Cyrib,
Cacng2, Tcf21, Rab39b, Ctu1, Zpbp, Fhod3, Tnfrsf11a, Sytl2, Tubgcp6, Nup35, Chrm3, Katnal1, Fst, Dpp3, Krt77, Mrpl48, Ttll11, Pdgfc, Brf2, Lpar2, Gemin6, Lmtk2, Rgs20, Ttbk1, Hoxc12,
Acrv1, UGT2B7, Gca, Igfbp4, Slc16a13, Qtman, Setd2, Nlgn1, Tesmin, Dgki, Tmprss11e, Itgav, Arhgap30, Ift70b, Zfp281, Slc9a9, Tmem167, Ppp1r37, Rorb, Nr4a1, Eid2, Scarf1, Cebpe, Adat1, Chaf1b,
Mrps34, Nlk, E2f8, Trak2, Dnase1l2, Zfp143, Satb2, Myl4, Dars2, Chmp4c, Atg9a, Klhl10, Ppm1l, Glt8d2, Nectin3, C2ORF82, Pla2g2e, R3hdm2, Pir, Nol4, Mllt3, Prex1, Ctnna2, Rab6a, Tnfsf18,
CCL21, Kcnh3, Mical2, Prps1l1, Sirt6, Melk, CLEC18B, Vax1, Sidt1, Dhh, Opcml, Egln1, Or10j5, C17ORF50, Coq9, Itpa, Tada1, Ier5, Ranbp3, Cadm2, Septin8, Dact2, Kcna6, Sec13, Dcaf17,
Diaph3, Cdkn1b, Actr8, Adrb1, Procr, Sypl2, Gopc, ZNF567, Gpr146, Egf, Ticam2, Cdh12, Psmg3, Mei4, Rnf8, Gins2, Calhm2, Derl2, Tlnrd1, Tmem196, Kpna3, Spag5, Kcnb1, Abcd2, Cbr3,
Tep1, Dtx4, Ptpn2, Hacd2, Ttc13, Tmem215, Hhipl1, LOC101928761, Aco1, Krt79, Bpifa2, Dync2i1, Vip, Smtnl1, Etv2, Rdm1, Vps26c, Cdh19, Spats2l, Mmgt1, Asgr2, Cdk19, Pik3r1, Tmem82, Amdhd1,
Tnfrsf18, Hspb3, Tbc1d30, Rpap3, Abhd14a, Tspan14, Camk1g, Wnt10a, Dhrs7c, Pcdhb4, Bmf, Poldip2, Plxna2, Tbc1d22b, Efna5, Kntc1, Nars2, Kash5, Ubtd2, PCDHGB3, Tmem63c, Opn1sw, Rb1, Acvr1c, Gpa33,
Dyrk2, Nrl, Zfp260, Fadd, Caprin2, Afap1l1, Ankrd53, Arl5c, Rragd, Abcb7, Ubl4a, Dhx8, Plekha4, Zscan5b, Prickle1, Acer3, Rad54l2, Igfbp6, Dcbld2, Unc45a, Dkkl1, Zfp90, Mrpl53, Tg, C2ORF49,
C14ORF93, Slc7a1, Mboat2, Il17ra, Mgat2, Nup160, Apba2, Ptf1a, Tmem132d, Gins1, Hs3st2, H1f6, Fgfr1op2, Abraxas1, C17ORF53, C7ORF26, Rad51c, Kcnq5, Prkcb, Aqp2, FAM205A, Dr1, Hes5, Arpp19, Stard8,
Spry2, Mylk3, Rapgef1, Uxs1, Cdkn2aip, Pld4, Nt5c, Utp25, Dctn6, Cggbp1, Actbl2, Zbtb45, Hmgcr, Fam8a1, Raph1, Arhgap20, Tmem42, Nek6, Rmi1, Hgf, OR4C45, Zfp74, Mkrn2, Hpgds, Foxg1,
Sephs2

Down-regulated or lower (300):
Notch4 Pofut2 Slc34a1 Selenop Fads1 Crybg2 Tpd52l1 Higd1a Cachd1 Mmp9 Gtf3c2 Aga Tmpo Amigo2 Ermap Myc Ampd3 Sh2d1b1 Slbp Gpr108 Zfp423 Bbox1 Nsun6 Ece2 Txnip
Snx20 Bhmt2 Spo11 Os9 S100a16 Nde1 Pbx3 Plxdc2 Adam28 Atf3 Chst2 Itga2b Pcdhb1 Lypd4 Jam2 Zfp667 Cmtm5 Ovch2 Ndufaf2 Sema3d Ap3s2 Mid1 Tek Rec8 Tnk1
Traf3ip2 Smoc1 TAS2R7 Ppcs Lgals8 Copb2 Mafk Fgfr1 Atp11a Glb1l3 Slc5a3 Peg10 Lamb2 Dbi Vat1l Slc31a1 Cds2 Dsc2 Tmem150c Sntb1 Rassf2 Galr1 Calb2 Idh2 Zfhx3
Inpp4b Stk4 Sla Qki Cd63 Slc17a6 C16ORF62 Xpc Ak4 Gucy2d Il17rb Ca14 Olfml1 Scarb1 Arrdc3 Ctnna3 Lrrc63 Trhr Timcc Znhit6 Plcb3 Ca2 Nlrp5 Casq1 Letmd1
Atp1a2 Zfp518a Gc Ghr Col4a5 Col6a6 Slc38a4 Ddc Gja1 Mageb1 Rbm4 Pigp Gal Masp2 Or11h6 Bpi Gltp Rfk Ebf3 Pelo Adamts5 Adamts1 Wtip Alkbh8 Atp6v0a4 SERPINB1
C1ql2 Wscd1 Ms4a3 Ttc39a Pcsk6 Zng1 Zcchc12 Oprm1 Nr2e3 Prph2 Tppp3 Bex3 LGALS9B Ikzf1 Necab2 Bpifa1 C22ORF23 Or4c3 Plekhf2 ZNF395 Tmem171 Tcea3 Mlc1 Tacr3 Noc3l
Ets1 Sema6d Ngb Pacs2 Igf2 Wdr18 Gjc3 Gkap1 Vit Taf13 Daam2 Htr2c Hopx Capza1 Upf2 Lpar1 C17ORF74 Ptrh2 Cd74 Zswim2 Cgnl1 Rorc Tulp4 Rhog Gpr171
Ppil1 Radil Arhgef10 Gphn Tbc1d4 Lypd3 Maob Ly6g5b Sema6a Dcn Mcm2 Tspan4 Plekhh1 Baiap3 Gnat1 Cep120 Hebp2 Osgin1 Npbwr1 Tmem63a Alox15 Lhx5 Carhsp1 Edem1 Cstb
Usp50 Folr2 Aqp4 Nhs Steap4 Pigf Stat3 Lim2 Galnt1 Clvs2 Plac8 Tnn Grb10 Camsap1 Tnfsf13b Akr1d1 Glul Cd81 Enox2 Atic Klhl34 Gfra1 Gmps Frmd4b Ret
Adi1 Xbp1 Vwa1 Art5 Glra2 Rps12 Vsx2 Rinl Prlhr Dgka Xrcc3 Plcd1 Cxcl10 Klrb1 Kcne4 Mlana LOC730159 Ndrg1 ZNF208 Hnf4a Gpr62 Lrrc42 Rasgrp3 Hmgcs2 Trpm3
Zbtb20 Ldlr Krt17 Rftn1 Shq1 C6ORF165 Vamp3 Ehd4 Aaas Cnn3 Zdhhc3 Adam30 Mbp Bcan Ccdc83 Fbxl13 Gpr37 Krt25 ACSM2A Sspo Zfp618 Col5a2 Matn3 Klkb1 C4ORF36
Abat Isoc1 Lrig1 Zc3h8 Phactr2 Btbd16 Kif5b Shh C12ORF29 Alkbh3 Brca1 Mylk Abcd4 Sparc Slc6a11 Nts Lmo1 Rhbdf2 Samhd1 Rpl30 Fa2h Slc6a9 Itih3 Clic6
